Cbfb
Mus musculus, miEAA, miRTarBase mature

microRNAs (3):
mmu-miR-34b-5p, mmu-miR-125b-5p, mmu-miR-324-3p
